Congenital Adrenal Hyperplasia due to 11-Beta-Hydroxylase Deficiency
Homo sapiens, Rat Genome Database disease ontology annotations

Identifier: DOID:9005925
Synonyms: 11-Beta-hydroxylase deficiency; 11B Hydroxylase Deficiency; Adrenal hyperplasia 4; Adrenal Hyperplasia, Congenital, Due To Steroid 11-Beta-Hydroxylase Deficiency; Adrenal Hyperplasia, Hypertensive Form; Adrenal Hyperplasia IV
Parent terms: is a congenital adrenal hyperplasia
Evidence codes: EXP inferred from experiment; IAGP association of genotype and phenotype

Genes annotated directly (1):
- CYP11B1 (cytochrome P450 family 11 subfamily B member 1): EXP from CTD; IAGP from ClinVar; IAGP from OMIM; 13 more
